Organism: Mus musculus
Source: miEAA, miRTarBase mature

microRNAs (4):
mmu-miR-329-3p mmu-miR-342-3p mmu-miR-362-3p mmu-miR-377-3p

microRNA set: Cd3d
